GO term: ruffle membrane
Species: Sus scrofa
Database: Gene Ontology annotations
Description: The portion of the plasma membrane surrounding a ruffle.
Identifier: GO:0032587
Parent terms: is a cell projection membrane; is a leading edge membrane; part of ruffle
Aspect: cellular component
Evidence codes: IBA biological aspect of ancestor; IEA electronic annotation; ISS sequence or structural similarity

Genes annotated directly (11):
- ADAM17 (ADAM metallopeptidase domain 17): colocalizes with, IEA
- AIF1 (allograft inflammatory factor 1): colocalizes with, IBA; ISS | located in, IEA
- ARHGEF2 (Rho/Rac guanine nucleotide exchange factor 2): is active in, IBA | located in, IEA; ISS
- FGR (FGR proto-oncogene, Src family tyrosine kinase): colocalizes with, IEA
- ITGA5 (integrin subunit alpha 5): colocalizes with, IEA
- ITGB1 (integrin subunit beta 1): colocalizes with, IEA | located in, IEA
- PDXP (pyridoxal phosphatase): colocalizes with, IEA | located in, IEA
- PLCG1 (phospholipase C gamma 1): is active in, IBA; IEA | located in, IEA
- PLCG2 (phospholipase C gamma 2): is active in, IBA; IEA | located in, IEA
- RHOA (ras homolog family member A): located in, ISS; IEA
- RIGI (RNA sensor RIG-I): located in, IEA; ISS

Genes annotated directly: located in, IEA (44):
- ITGB3 (integrin subunit beta 3)
- DIAPH1 (diaphanous related formin 1)
- SRC (SRC proto-oncogene, non-receptor tyrosine kinase)
- CFL1 (cofilin 1)
- ABCA7 (ATP binding cassette subfamily A member 7)
- KANK1 (KN motif and ankyrin repeat domains 1)
- EEF1A1 (eukaryotic translation elongation factor 1 alpha 1)
- LOC110259331 (adhesion G protein-coupled receptor E2)
- MYO1C (myosin IC)
- EPB41L5 (erythrocyte membrane protein band 4.1 like 5)
- RASGRP2 (RAS guanyl releasing protein 2)
- BMX (BMX non-receptor tyrosine kinase)
- CIB1 (calcium and integrin binding 1)
- ARF4 (ADP ribosylation factor 4)
- IFIT5 (interferon induced protein with tetratricopeptide repeats 5)
- SPRY2 (sprouty RTK signaling antagonist 2)
- SYNJ2 (synaptojanin 2)
- PPP1R9B (protein phosphatase 1 regulatory subunit 9B)
- PACSIN2 (protein kinase C and casein kinase substrate in neurons 2)
- MTMR9 (myotubularin related protein 9)
- PTPRJ (protein tyrosine phosphatase receptor type J)
- MACF1 (microtubule actin crosslinking factor 1)
- ADGRE3 (adhesion G protein-coupled receptor E3)
- FAM3D (FAM3 metabolism regulating signaling molecule D)
- MYO6 (myosin VI)
- SH3BGRL3 (SH3 domain binding glutamate rich protein like 3)
- PIP5K1A (phosphatidylinositol-4-phosphate 5-kinase type 1 alpha)
- ITGAV (integrin subunit alpha V)
- AIF1L (allograft inflammatory factor 1 like)
- DLC1 (DLC1 Rho GTPase activating protein)
- WWC1 (WW and C2 domain containing 1)
- ERBB2 (erb-b2 receptor tyrosine kinase 2)
- PDPN (podoplanin)
- CIB3 (calcium and integrin binding family member 3)
- LOC100516957 (adhesion G protein-coupled receptor E2)
- NME1 (NME/NM23 nucleoside diphosphate kinase 1)
- APPL2 (adaptor protein, phosphotyrosine interacting with PH domain and leucine zipper 2)
- TESC (tescalcin)
- LOC100518417 (adhesion G protein-coupled receptor E2)
- CIB4 (calcium and integrin binding family member 4)
- HIP1R (huntingtin interacting protein 1 related)
- EPHA2 (EPH receptor A2)
- PACSIN1 (protein kinase C and casein kinase substrate in neurons 1)
- APC (APC regulator of WNT signaling pathway)

Genes annotated directly: is active in, IBA | located in, IEA (10):
PSD PSD2 PSD3 PLA2G4F SH3YL1 EPS8 EPS8L1 EPS8L2 PLEKHO1 JCAD
